Organism: Homo sapiens
Source: miEAA, GO Annotations mature

microRNAs (1):
hsa-miR-21-5p

microRNA set: negative regulation of type I interferon-mediated signaling pathway (GO:0060339)
